Disease: Rhinosinusitis
Species: Homo sapiens
Database: Rat Genome Database disease ontology annotations
Description: Inflammation of the NASAL MUCOSA in the NASAL CAVITIES and in one or more of the PARANASAL SINUSES.
Identifier: DOID:9005941
Parent terms: is a sinusitis; is a rhinitis
Child terms with annotated genes: Allergic Rhinosinusitis (1); Chronic Rhinosinusitis (41)
Evidence codes: HEP high-throughput expression pattern; IAGP association of genotype and phenotype; IEP expression pattern; ISO sequence orthology

Genes annotated directly (19):
- TLR2 (toll like receptor 2): IEP PMID:22182736 | susceptibility, IAGP PMID:21493395
- IL17A (interleukin 17A): IEP PMID:19672092
- CCL20 (C-C motif chemokine ligand 20): IEP PMID:16702571
- MUC5AC (mucin 5AC, oligomeric mucus/gel-forming): treatment, ISO PMID:19389874; ISO PMID:23131200
- SERPINE1 (serpin family E member 1): IEP PMID:21711960
- PTGDR2 (prostaglandin D2 receptor 2): HEP PMID:37779524
- IL1B (interleukin 1 beta): IEP PMID:11197112
- PRKRA (protein activator of interferon induced protein kinase EIF2AK2): severity, IEP PMID:22961479
- IL4 (interleukin 4): treatment, IEP PMID:12787306
- HGF (hepatocyte growth factor): susceptibility, IAGP PMID:20416453
- ANXA1 (annexin A1): IEP PMID:22279949
- TLR4 (toll like receptor 4): IEP PMID:22182736
- MMP9 (matrix metallopeptidase 9): IEP PMID:23401274
- C3 (complement C3): IEP PMID:19593977
- TNF (tumor necrosis factor): IEP PMID:11197112; ISO PMID:20147558
- IGF1 (insulin like growth factor 1): ISO PMID:20713758
- C4A (complement C4A (Chido/Rodgers blood group)): disease progression, IAGP PMID:16879240
- IL10 (interleukin 10): IEP PMID:23168151
- IL22RA1 (interleukin 22 receptor subunit alpha 1): susceptibility, IAGP PMID:19393422

Further genes annotated to more specific terms (37):
ALOX5 CD8A CDHR3 CRLF2 CSTA CYP24A1 CYP27B1 GLCCI1 GSDMB HLA-DQB1 IL17F IL1RN IL21 IL22 IL33R IL5 IL6 LTC4S MBL2 MIR19A MIR614 OXR1 PCDH1 PRDX6 PRG2
PRNP PTGDS PTGS2 RORA SPINK5 TLR3 TLR5 TLR6 TLR7 TLR8 TLR9 TSLP
